facultative heterochromatin formation
Rattus norvegicus, Gene Ontology annotations

The compaction of chromatin into a conformation that is refractory to transcription but that can be converted to euchromatin and allow transcription in specific contexts. These can be temporal (e.g., developmental states or specific cell-cycle stages), spatial (e.g., nuclear localization changes from the center to the periphery or vice versa due to exogenous factors/signals), or parental/heritable (e.g., monoallelic gene expression). In metazoa, this involves the methylation of histone H3K27, and in certain cases methylation of H3K9. On the other hand, in unicellular eukaryotes, only methylation of H3K9 is involved and H3K27 is not methylated.

Identifier: GO:0140718
Synonyms: facultative heterochromatin assembly; fHC assembly
Parent terms: is a heterochromatin formation
Child terms with annotated genes: rDNA heterochromatin formation (8)
Aspect: biological process
Evidence codes: IEA electronic annotation; ISO sequence orthology

Genes annotated directly (3):
- Ehmt1 (euchromatic histone lysine methyltransferase 1): involved in, ISO
- H1f2 (H1.2 linker histone, cluster member): involved in, ISO
- Jarid2 (jumonji and AT-rich interaction domain containing 2): involved in, ISO

Genes annotated directly: involved in, IEA; ISO (5):
Eed Ezh1 Ezh2 Kdm5a Suz12

Further genes annotated to more specific terms (8):
Baz2a, Bend3, Rrp8, Sirt1, Sirt2, Smarca5, Suv39h1, Ubtf
